ATP13A5-AS1
Homo sapiens, Enrichr library lncHUB lncRNA Co-Expression

Set type: genes whose expression correlates most with the named gene across public RNA-seq samples
Resource: https://amp.pharm.mssm.edu/lnchub/

Genes (100):
- ABCC5 (ATP binding cassette subfamily C member 5)
- ABI1 (abl interactor 1)
- ADGRL3 (adhesion G protein-coupled receptor L3)
- ANKUB1 (ankyrin repeat and ubiquitin domain containing 1)
- APC (APC regulator of Wnt signaling pathway)
- ARK2C (arkadia (RNF111) C-terminal like ring finger ubiquitin ligase 2C)
- ATP13A5 (ATPase 13A5)
- BAALC (BAALC binder of MAP3K1 and KLF4)
- BCAN (brevican)
- BCL6 (BCL6 transcription repressor)
- C2orf80 (chromosome 2 open reading frame 80)
- CACNG7 (calcium voltage-gated channel auxiliary subunit gamma 7)
- CADM2 (cell adhesion molecule 2)
- CADM4 (cell adhesion molecule 4)
- CAMSAP2 (calmodulin regulated spectrin associated protein family member 2)
- CCDC190 (coiled-coil domain containing 190)
- CRB1 (crumbs cell polarity complex component 1)
- CRMP1 (collapsin response mediator protein 1)
- CTNND2 (catenin delta 2)
- DDR1 (discoidin domain receptor tyrosine kinase 1)
- DHX36 (DEAH-box helicase 36)
- DPF1 (double PHD fingers 1)
- DSCAM (DS cell adhesion molecule)
- DSP (desmoplakin)
- DST (dystonin)
- EFS (embryonal Fyn-associated substrate)
- EPHB1 (EPH receptor B1)
- FAM131B (family with sequence similarity 131 member B)
- FEZ1 (fasciculation and elongation protein zeta 1)
- FGF12 (fibroblast growth factor 12)
- FOXI2 (forkhead box I2)
- FXYD6 (FXYD domain containing ion transport regulator 6)
- GFAP (glial fibrillary acidic protein)
- GLTP (glycolipid transfer protein)
- GPM6A (glycoprotein M6A)
- GPM6B (glycoprotein M6B)
- GRIA3 (glutamate ionotropic receptor AMPA type subunit 3)
- GRID2 (glutamate ionotropic receptor delta type subunit 2)
- INKA2 (inka box actin regulator 2)
- IQCJ-SCHIP1 (IQCJ-SCHIP1 readthrough)
- KIAA1671 (KIAA1671)
- KIF1B (kinesin family member 1B)
- LHFPL3 (LHFPL tetraspan subfamily member 3)
- LRRC4 (leucine rich repeat containing 4)
- LRRC8B (leucine rich repeat containing 8 VRAC subunit B)
- LRRTM2 (leucine rich repeat transmembrane neuronal 2)
- MAGED4 (MAGE family member D4)
- MAGED4B (MAGE family member D4B)
- MAP2 (microtubule associated protein 2)
- MIR9-1HG (MIR9-1 host gene)
- NFE2L2 (NFE2 like bZIP transcription factor 2)
- NIM1K (NIM1 serine/threonine protein kinase)
- NLGN3 (neuroligin 3)
- NOVA1 (NOVA alternative splicing regulator 1)
- NRCAM (neuronal cell adhesion molecule)
- NTN1 (netrin 1)
- NTRK2 (neurotrophic receptor tyrosine kinase 2)
- OGFRL1 (opioid growth factor receptor like 1)
- OLIG1 (oligodendrocyte transcription factor 1)
- OLIG2 (oligodendrocyte transcription factor 2)
- OPA1 (OPA1 mitochondrial dynamin like GTPase)
- PACC1 (proton activated chloride channel 1)
- PADI2 (peptidyl arginine deiminase 2)
- PCDHGA10 (protocadherin gamma subfamily A, 10)
- PCDHGA4 (protocadherin gamma subfamily A, 4)
- PCDHGB1 (protocadherin gamma subfamily B, 1)
- PCDHGB2 (protocadherin gamma subfamily B, 2)
- PCDHGB3 (protocadherin gamma subfamily B, 3)
- PCDHGC3 (protocadherin gamma subfamily C, 3)
- PCDHGC4 (protocadherin gamma subfamily C, 4)
- PCDHGC5 (protocadherin gamma subfamily C, 5)
- PDE4B (phosphodiesterase 4B)
- PFN2 (profilin 2)
- PI3 (peptidase inhibitor 3)
- PLAAT1 (phospholipase A and acyltransferase 1)
- PNPLA8 (patatin like domain 8, phospholipase A2)
- POU3F4 (POU class 3 homeobox 4)
- PTPRZ1 (protein tyrosine phosphatase receptor type Z1)
- QKI (QKI, KH domain containing RNA binding)
- RGMA (repulsive guidance molecule BMP co-receptor a)
- RNF141 (ring finger protein 141)
- SALL3 (spalt like transcription factor 3)
- SCHIP1 (schwannomin interacting protein 1)
- SCRG1 (stimulator of chondrogenesis 1)
- SHISA7 (shisa family member 7)
- SIRT2 (sirtuin 2)
- SLC13A4 (solute carrier family 13 member 4)
- SMAD1 (SMAD family member 1)
- SOX2 (SRY-box transcription factor 2)
- SOX21 (SRY-box transcription factor 21)
- SPINK8 (serine peptidase inhibitor Kazal type 8 (putative))
- SPSB4 (splA/ryanodine receptor domain and SOCS box containing 4)
- SYT11 (synaptotagmin 11)
- TMEM132B (transmembrane protein 132B)
- TSPAN5 (tetraspanin 5)
- TUBA1A (tubulin alpha 1a)
- TUBB2B (tubulin beta 2B class IIb)
- USP46 (ubiquitin specific peptidase 46)
- WDR47 (WD repeat domain 47)
- ZNF488 (zinc finger protein 488)
